Organism: Homo sapiens
Source: miEAA, miRPathDB GO Biological process mature

microRNAs (2):
- hsa-miR-148a-3p
- hsa-miR-95-5p

microRNA set: late endosome to lysosome transport
